microRNA set: TOR1A
Species: Homo sapiens
Database: miEAA, NPInter mature

microRNAs (7):
- hsa-miR-16-1-3p
- hsa-miR-4319
- hsa-miR-125a-3p
- hsa-miR-125b-5p
- hsa-miR-10a-3p
- hsa-miR-10b-3p
- hsa-miR-34a-3p
